Transcription factor: BAZ2A (bromodomain adjacent to zinc finger domain 2A)
Species: Homo sapiens
Database: ChEA3 tissue library, skin
Content: genes co-expressed with the factor in samples of this tissue

Co-expressed genes (300):
SRRM2 KMT2D SEC16A ATXN2L MYO18A SREBF2 KMT2B POLR2A SYMPK MARK2 PRRC2B ACIN1 ZNF609 DIAPH1 PTPRF HUWE1 SMARCA4 ANKRD11 UBN1 PRRC2A ITPR3 POM121C SAFB DNM2 MLLT6
KDM5C SIN3B RAI1 WASF2 SRCAP HNRNPUL2 NHSL3 LENG8 MPRIP PRPF8 ATP2A2 HTT CLSTN1 CDC42BPB RNF44 SPEN TRRAP DOCK6 SF1 TAF15 NCOR2 PBX2 ABCA7 CTC-281F24.5 EWSR1
CIC DIP2A CNOT3 FOXK2 SNRNP200 BCL9L CSNK1D ZNF592 BCR INTS1 NECTIN1 GAK MINK1 LAMA5 CCAR2 MAPK8IP3 GPR107 EHMT1 TCF20 SUN1 SETD5 ARID1A GRK2 PLCG1 ZMIZ2
UBR4 PABPC1 NUMA1 SMARCD1 PROSER1 MTA1 ATXN1L PTBP1 ARHGEF1 MFN2 CPSF7 SUPT6H RBM33 CEP170B EP300 TNRC18 MAML1 GGA3 CNOT12 TNPO2 DOT1L KLC1 NEURL4 HECTD4 NUTM2D
ARF3 PTPN23 AC093162.5 ZNF316 HNRNPUL1 PLEC CELSR1 GTPBP1 UPF1 SBF1 ILF3 CLEC16A PHRF1 ZNF687 PCNX3 TRIM25 CLASRP UBA1 TRAPPC10 SCRIB KHNYN HCFC1 SCAF4 ZSWIM8 CCDC85C
PRKD2 EIF4G1 RPTOR SPTAN1 NOTCH1 MARK1 RGP1 ACACA AKT2 PLXNB1 RP11-797H7.1 KHSRP ATXN7L3 FBRS POLE SNRNP70 CLUH KDM2A TNK2 RP11-2C24.9 REXO1 POM121 MTOR GMIP SH3PXD2A
SH3BP1 BAG6 FAM193B GTF3C1 MADD PLEKHG3 RP11-206L10.2 ZBED4 SREBF1 MLXIP ANKRD52 CHERP ARHGAP27 MEF2D NFE2L1 PPP6R1 ZNF598 MROH1 OGDH TMEM94 SF3A1 HNRNPUL2-BSCL2 DDR1 ARHGEF34P AGRN
SMURF1 DENND4B PPRC1 ZZEF1 EHBP1L1 MARK4 BRD2 ATP13A1 ATN1 ARHGEF5 SAMD4B MYO19 WASH5P RALGAPB BAIAP2L1 SUGP2 PKD1P6 CHD4 NDOR1 CRTC2 CHD8 GCN1 BAHD1 RAPGEF1 PLXNA2
GBF1 FLNB MACROH2A1 VAV2 PLEKHM1 ZC3H18 CELSR2 FBXO41 MAVS SAFB2 FUS GNB1 MICALL1 ABCC1 DAB2IP ENGASE CPSF1 WNK1 STRN4 NUTM2A FBRSL1 LRP5 LDB1 USP36 ARHGAP35
NISCH STXBP2 GOLGA2P7 ACVR1B CAPN15 SLC7A5 ZC3H3 BRD1 AKAP8L MBD6 LTBP4 ZNF646 APP SACK1H ATP11A DAZAP1 GATAD2A CNOT1 CCNL2 USP20 ZDHHC5 JMJD7-PLA2G4B MAP2K7 JAG2 PDPR
SEMA4B PRRC2C NDE1 FURIN MED15 ANAPC2 NBEAL2 AP2B1 TMEM63B DVL3 SMARCC2 NPC1 CHD2 NCOA6 ESRP2 NUP188 HIRA MECP2 PYGO2 GIT1 IGF2R AC005077.14 IL4R WDTC1 TRAPPC9
CASKIN2 STX16-NPEPL1 CELF1 SETD1A SLC16A13 LUZP1 DTX2 SEC14L1 FBXL19 COL7A1 SLC22A23 WDR82 CAPN1 PLXNB2 KATNIP SRSF5 PI4KA MICAL2 MRPS18AP1 MICAL3 HK1 SMG5 FOXP4 SPINT1 EP400
